Relations of Homo sapiens PDZD4 in curated interaction databases, through Pathway Commons

PDZD4 interacts with APIP (IntAct/BioGRID) [PMID 25416956, 31515488]; APP (BioGRID) [PMID 21244100, 21832049]; ASCL4 (IntAct/BioGRID) [PMID 32296183]; ATG16L1 (BioGRID) [PMID 37689310]; CDR2 (IntAct) [PMID 32296183]; CEP76 (IntAct/BioGRID) [PMID 32296183]; CTDSP1 (IntAct/BioGRID) [PMID 32296183]; DNMT3L (IntAct/BioGRID) [PMID 32296183]; DYDC1 (IntAct/BioGRID) [PMID 32296183]; ENKD1 (IntAct/BioGRID) [PMID 32296183]; GFI1B (IntAct/BioGRID/HPRD) [PMID 16713569]; IKZF3 (IntAct/BioGRID) [PMID 32296183]; JRK (IntAct/BioGRID) [PMID 32296183]; KCTD9 (IntAct/BioGRID) [PMID 32296183]; MTUS2 (IntAct/BioGRID) [PMID 32296183]; NDEL1 (IntAct) [PMID 31413325]; RNF43 (BioGRID) [PMID 34702444]; TP53 (BioGRID) [PMID 32807901]; TRAF2 (IntAct/BioGRID) [PMID 32296183]; TRAF3 (IntAct/BioGRID) [PMID 32296183].